# RP11-1000B6.5

Organism: Homo sapiens
Source: miEAA, NPInter mature

microRNAs (1):
- hsa-miR-106a-3p
